Organism: Homo sapiens
Source: Probes & Drugs

Targets (28):
- ABCB11 (ATP binding cassette subfamily B member 11): cellular pActivity 5.1
- ALDH1A1 (aldehyde dehydrogenase 1 family member A1): biochemical pActivity 4.45
- BLM (BLM RecQ like helicase): biochemical pActivity 4.65
- CYBA (cytochrome b-245 alpha chain): biochemical pActivity 9.77
- CYP19A1 (cytochrome P450 family 19 subfamily A member 1): cellular pActivity 6.52
- CYP2C19 (cytochrome P450 family 2 subfamily C member 19): biochemical pActivity 6.0; cellular pActivity 5.44
- CYP2C9 (cytochrome P450 family 2 subfamily C member 9): biochemical pActivity 4.5
- CYP3A4 (cytochrome P450 family 3 subfamily A member 4): biochemical pActivity 4.8
- FTL (ferritin light chain): biochemical pActivity 4.95
- GMNN (geminin DNA replication inhibitor): biochemical pActivity 5.85
- HTR6 (5-hydroxytryptamine receptor 6): cellular pActivity 6.22
- KDM4E (lysine demethylase 4E): biochemical pActivity 4.4
- LEF: biochemical pActivity 5.2
- LMNA (lamin A/C): biochemical pActivity 6.05
- MAPT (microtubule associated protein tau): biochemical pActivity 5.05
- MT-ND1 (mitochondrially encoded NADH dehydrogenase 1): biochemical pActivity 7.98
- MT-ND4 (mitochondrially encoded NADH dehydrogenase 4): biochemical pActivity 8.46
- MTOR (mechanistic target of rapamycin kinase): cellular pActivity 7.28
- NDUFAB1 (NADH:ubiquinone oxidoreductase subunit AB1): biochemical pActivity 8.29
- NDUFV1 (NADH:ubiquinone oxidoreductase core subunit V1): biochemical pActivity 8.29
- NPSR1 (neuropeptide S receptor 1): biochemical pActivity 4.9
- PMP22 (peripheral myelin protein 22): biochemical pActivity 7.32
- POLB (DNA polymerase beta): biochemical pActivity 4.4
- PTPN11 (protein tyrosine phosphatase non-receptor type 11): biochemical pActivity 4.4
- RECQL (RecQ like helicase): biochemical pActivity 5.5
- RORC (RAR related orphan receptor C): biochemical pActivity 6.2
- TDP1 (tyrosyl-DNA phosphodiesterase 1): biochemical pActivity 8.3
- TSHR (thyroid stimulating hormone receptor): biochemical pActivity 5.9

Compound: ROTENONE
